GO term: Cul7-RING ubiquitin ligase complex
Species: Rattus norvegicus
Database: Gene Ontology annotations
Description: A ubiquitin ligase complex in which a cullin from the Cul7 subfamily and a RING domain protein form the catalytic core; substrate specificity is conferred by a Skp1 linker and an F-box protein.
Identifier: GO:0031467
Synonyms: CDL7 complex; CRL7 complex; cullin-RING ligase 7; SCF7 complex
Parent terms: is a cullin-RING ubiquitin ligase complex
Aspect: cellular component
Evidence codes: IBA biological aspect of ancestor; ISO sequence orthology; ISS sequence or structural similarity

Genes annotated directly (5):
- Cul7 (cullin 7): part of, ISS; IBA; ISO
- Cul9 (cullin 9): part of, IBA
- Fbxw8 (F-box and WD repeat domain containing 8): part of, ISS; IBA; ISO
- Rbx1 (ring-box 1): part of, ISO
- Skp1 (S-phase kinase-associated protein 1): part of, ISS; ISO
